Set: 20380719-TableS5
Species: Homo sapiens
Database: Harmonizome dataset GeneSigDB Published Gene Signatures
Study: PMID:20380719
Link: http://genesigdb.org/genesigdb/signaturedetail.jsp?signatureId=20380719-TableS5
Set type: PubMedID
Association: gene-PubMedID associations by PubMedID of publication reporting gene signature
Measurement: association by data aggregation

Genes (68):
- ABHD13 (abhydrolase domain containing 13)
- ACTR10 (actin related protein 10)
- ARFGAP1 (ARF GTPase activating protein 1)
- ASF1A (anti-silencing function 1A histone chaperone)
- ATAD3B (ATPase family AAA domain containing 3B)
- ATG10 (autophagy related 10)
- ATP1A1-AS1 (ATP1A1 antisense RNA 1)
- ATP6V1B2 (ATPase H+ transporting V1 subunit B2)
- CCAR2 (cell cycle and apoptosis regulator 2)
- CCDC126 (coiled-coil domain containing 126)
- CHMP5 (charged multivesicular body protein 5)
- CNOT12 (CCR4-NOT transcription complex subunit 12)
- COX11 (cytochrome c oxidase copper chaperone COX11)
- CPED1 (cadherin like and PC-esterase domain containing 1)
- CRBN (cereblon)
- CSNK1G2 (casein kinase 1 gamma 2)
- DNAJC25-GNG10 (DNAJC25-GNG10 readthrough)
- FAM193A (family with sequence similarity 193 member A)
- GATA4 (GATA binding protein 4)
- GET1 (guided entry of tail-anchored proteins factor 1)
- GIN1 (gypsy retrotransposon integrase 1)
- GON7 (GON7 subunit of KEOPS complex)
- GPN3 (GPN-loop GTPase 3)
- GRAMD4 (GRAM domain containing 4)
- GUSB (glucuronidase beta)
- H2AC6 (H2A clustered histone 6)
- HPCAL1 (hippocalcin like 1)
- IER3IP1 (immediate early response 3 interacting protein 1)
- IER5L (immediate early response 5 like)
- KDM3A (lysine demethylase 3A)
- KIFC3 (kinesin family member C3)
- LYSET (lysosomal enzyme trafficking factor)
- MED9 (mediator complex subunit 9)
- MORF4L1 (mortality factor 4 like 1)
- MRTFA (myocardin related transcription factor A)
- NTPCR (nucleoside-triphosphatase, cancer-related)
- NUDCD2 (NudC domain containing 2)
- OTUD5 (OTU deubiquitinase 5)
- PDS5A (PDS5 cohesin associated factor A)
- PHOSPHO2 (phosphatase, orphan 2)
- PIGH (phosphatidylinositol glycan anchor biosynthesis class H)
- PIM3 (Pim-3 proto-oncogene, serine/threonine kinase)
- PMM2 (phosphomannomutase 2)
- PPM1A (protein phosphatase, Mg2+/Mn2+ dependent 1A)
- PPP2R3C (protein phosphatase 2 regulatory subunit B''gamma)
- PPP2R5C (protein phosphatase 2 regulatory subunit B'gamma)
- PSPN (persephin)
- RAP1A (RAP1A, member of RAS oncogene family)
- RASD1 (ras related dexamethasone induced 1)
- RBBP6 (RB binding protein 6, ubiquitin ligase)
- SACK1H (scaffolding CK1 anchoring protein H)
- SAFB (scaffold attachment factor B)
- SAFB2 (scaffold attachment factor B2)
- SCOC (short coiled-coil protein)
- SEC22A (SEC22 homolog A, vesicle trafficking protein)
- SKP1 (S-phase kinase associated protein 1)
- SNX18 (sorting nexin 18)
- SRP9 (signal recognition particle 9)
- TBL1XR1 (TBL1X/Y related 1)
- TM9SF2 (transmembrane 9 superfamily member 2)
- TMEM38B (transmembrane protein 38B)
- TMEM50B (transmembrane protein 50B)
- TRIO (trio Rho guanine nucleotide exchange factor)
- UGGT2 (UDP-glucose glycoprotein glucosyltransferase 2)
- VAMP4 (vesicle associated membrane protein 4)
- ZBTB8OSP1 (zinc finger and BTB domain containing 8 opposite strand pseudogene 1)
- ZNF273 (zinc finger protein 273)
- ZSCAN31 (zinc finger and SCAN domain containing 31)
